oxidoreductase activity, acting on other nitrogenous compounds as donors, with NAD or NADP as acceptor
Pseudomonas aeruginosa PAO1, Gene Ontology annotations

Catalysis of an oxidation-reduction (redox) reaction in which a nitrogenous group, excluding NH and NH2 groups, acts as a hydrogen or electron donor and reduces NAD or NADP.

Identifier: GO:0046857
Parent terms: is a oxidoreductase activity, acting on other nitrogenous compounds as donors
Child terms with annotated genes: nitrite reductase [NAD(P)H] activity (1); preQ1 synthase activity (1)
Aspect: molecular function
Evidence codes: IEA electronic annotation

Genes annotated directly (1):
- PA2806 (7-cyano-7-deazaguanine reductase): enables, IEA

Further genes annotated to more specific terms (1):
- nirD (assimilatory nitrite reductase small subunit)
